# Non-histone lysine methyltransferases

Organism: Homo sapiens
Source: HGNC gene groups

Members (21):
ANTKMT ATPSCKMT CAMKMT CSKMT EEF1AKMT1 EEF1AKMT2 EEF1AKMT3 EEF1AKMT4 EEF2KMT ETFBKMT METTL13 METTL21A METTL21C METTL22 SETD6 SETD7 SMYD2 SMYD3 SMYD4 SMYD5 VCPKMT

Identifier: HGNC group 3410
Parent terms: subgroup of Lysine methyltransferases
